Organism: Drosophila melanogaster
Source: GTRD 18.06 (part 1 of 2)
Method: at least one ChIP-seq meta-cluster of the factor in the promoter, -1000 to +100 bp from the transcription start site

Bound genes (4192):
JhI-26 Ptp99A CG8149 tor FBgn0025687 Msp300 Ho CG31729 ems Vm26Aa Rab1 Sr-CIV Pvf3 Caf1-55 Pdcd4 lncRNA:CR46006 CG8281 CG7720 aux CG8321 CG17187 CG8086 CG9406 CG32195 LSm-4
RpS21 pico lncRNA:CR43686 CG1674 msi Coq4 da Jarid2 Prim2 Pisd lncRNA:CR44825 Pak sno lncRNA:CR44634 Nemp Hsc70-4 Rme-8 if Mettl3 sqz barc CG18659 trio tRNA:Gln-CTG-2-3 Hus1-like
dlp FBgn0003328 CG46306 mex1 CG42260 CG14860 CG4806 T48 Rpt2 mir-275 Fkbp12 MME1 CG30392 tgo Ssdp sgll Nprl3 Ypel Nup98-96 Ns1 Tl MESK2 CG6621 FBgn0266452 CG4455
CG5966 Sod1 CG44325 baz snoRNA:Psi18S-1086 UK114 Gdi wkd lncRNA:roX1 CG18605 RtcB lolal Arp3 H Dhx15 InR lncRNA:CR43907 CG16972 Spt20 rut Trm7-32 foi SLC5A11 CG13605 Gbs-70E
CG11263 asRNA:CR45142 PRL-1 Mtap lncRNA:CR43238 Hibch lncRNA:CR45165 lncRNA:CR46094 Smyd3 Mp CG2246 lncRNA:CR45327 melt CG9003 CG1146 CG1648 CG8531 CG11403 CG2765 Targ2 DCTN6-p27 CG17928 Btnd asRNA:CR43981 CG3356
yellow-b CG3009 yki CG43102 aralar1 CG42867 Shab CG34002 CG31301 orion CG17834 PGRP-SA Rga alpha-Est9 RapGAP1 Gp93 nSMase hebe Sap130 Set8 CG7906 tRNA:iMet-CAT-1-5 Cip4 tai CG3165
BomT2 Clic lncRNA:CR45267 CG9166 asRNA:CR44114 CG3857 trbd HisRS Rtnl1 CG8414 br lncRNA:CR44717 CG32264 Ant2 eag Dsp1 CG17490 mh lncRNA:CR45755 tou Dd E2f1 CG42542 Iswi snoRNA:SC35-a
CG9449 lncRNA:CR42746 coro RhoGAPp190 drongo Jasper CG10433 boca Uch-L5 hiw CG17746 CG42324 Naxe ScsbetaA Arc1 CG15861 CG7639 SPARC wg CG14855 CG7110 Bacc Snx3 lncRNA:CR45811 CG43125
tRNA:His-GTG-1-4 Axn CG33775 RpS6 CG18747 Nagk CG12849 sky Taf1 p47 lawc sano Nrg asRNA:CR45281 ppk5 brat MICAL-like LSm3 CG13982 Arl6IP1 beta-Man CG1486 CG9344 CG2865 Mst36Fb
Act5C Sox21a CG5399 RalGPS Non2 lncRNA:CR31840 CG13454 Ndae1 norpA GAPcenA CG3793 fs(1)h ImpL2 CG6607 CG1316 STUB1 CG4502 CG43367 REG inv mir-8 Cypl M7BP CG17625 ocm
CG10512 CycG FoxK Alg13 Ziz lncRNA:CR45461 Tpl94D Pgant35A ERp44 bun gkt msl-1 Mat1 Hel89B CycK Hr38 FBgn0029899 CG15822 CG14053 HGTX CG5026 AIMP1 papi mgl sbb
smp-30 Taf10 lncRNA:CR43958 CG17760 CG3407 tRNA:Ile-AAT-1-5 CG11050 lncRNA:CR43974 CG15097 CG10353 Tab2 snoRNA:Psi18S-996 CG14687 SoxN CG9784 l(2)k14505 Naus GstE6 Np Mau2 Nf-YB Pxn Top2 CG5767 CG1418
Oxp Nepl4 Try29F beta'COP deltaCOP Fem-1 mrt noc CG30324 FBgn0266441 FBgn0058178 lncRNA:CR42719 kermit CG15390 Cyp6a15Psi Roc2 lncRNA:CR43417 Smn GEFmeso pygo CG4678 CG11700 beat-IIIc tRNA:Arg-CCT-1-3 lncRNA:CR42874
Sfp26Ad asRNA:CR45132 CG7879 CG11737 sowah snoRNA:Psi28S-3405a CG42806 CG6106 spen CG32032 cpa Cyt-c-p Phb2 Gmppb eRF3 CG8765 stl TBC1D23 CG6356 heph tRNA:Leu-TAG-1-2 CG33483 HDAC6 pbl Ripalpha
CG7215 FAM21 CG32152 snRNA:U4:39B C3G CG7133 ppk29 ringer Zip89B mRpL22 Vha16-1 upd3 CG3566 Pvf2 Polr1F CG32647 RpLP2 Glt CG12744 CG15740 lncRNA:CR45937 CG3036 tRNA:His-GTG-2-1Psi Sox21b sl
CG43110 Paip1 foxo lncRNA:CR43144 mthl9 CG13066 snoRNA:M lncRNA:CR46061 CG4995 CG34021 asRNA:CR43683 CG12560 CG8785 CG5355 Galphaq pre-mod(mdg4)-AE snoRNA:Psi18S-1347a gb sty GstD9 gukh CG4440 CG10418 RpL18A CG9044
snoRNA:Psi28S-3305a lncRNA:CR44831 asRNA:CR44375 MED27 Idgf4 lncRNA:CR45935 lectin-28C l(2)k01209 asRNA:CR45813 asRNA:CR45341 tRNA:Glu-TTC-1-4 su(f) Mapmodulin Wdfy2 Cad86C CG16711 asRNA:CR44179 hrm Alp4 tRNA:Lys-CTT-1-12 yuri waw PheRS-m CycD CG8569
CG17233 Nrx-IV ewg Reck CG10068 CG30015 CG1764 pch2 Cyp6a8 CG14561 vap Eaf6 Usp10 lncRNA:CR44986 ThrRS zf30C lmgA MED7 hdm rempA lncRNA:CR45455 CG5381 mir-996 Capr bcd
arm CG10863 Magi CG7420 nuf CG42561 svp CG10731 Tsp42Ee beat-Ia lncRNA:CR44138 PolA1 CG45263 lncRNA:CR45245 CG2519 lncRNA:CR44868 CR18228 ArfGAP1 Axud1 CkIalpha CG30413 CG10565 Gs2 eIF3h HEATR2
mir-2497 IM18 Hr78 128up Pde11 RpL7 CycE CG42709 asRNA:CR43257 CG30099 zfh1 mtSSB Nt5b mus201 CG4036 CG13609 clu asRNA:CR45481 Sp212 Mekk1 lncRNA:CR43461 CG33096 Hcs Cyp4d8 salm
asRNA:CR46093 FBgn0259700 CG4598 CG12851 CG34200 CG9098 lncRNA:CR43604 cdi FBgn0266421 Srp54k Arf1 axed CG12236 CG17110 CG14085 scyl ATPsynG lncRNA:CR44713 spir IntS9 Zip99C CG9839 CG7920 wrm1 croc
CG2065 CG44837 Cyp6a17 CG42741 crq AGBE vari cer tefu RpL37-1 mir-927 PTPMT1 CG33169 disp CG7091 Aps CG15098 CR33318 Ero1L NijA Cnep1r1 CG11362 Nin Saysd1 ebd2
lncRNA:CR44524 Golgin97 Nsf2 CG11109 Mvl CG13325 ND-B8 CG18170 CG42326 CG33792 CG13117 CG33465 mthl14 snoRNA:Psi28S-3327a Dim1 Tailor bug sug lncRNA:CR44276 CG5390 Cyp4e2 lncRNA:CR44172 Dll Top3beta Ugt37D1
Mcm2 thw asRNA:CR43933 FBgn0033465 Nuf2 CG17292 CG12547 tRNA:Glu-TTC-1-5 armi Gadd45 RpS16 CG32281 CG31249 Acbp1 CG4267 phtf Chd1 CG33080 Rab4 lncRNA:CR45054 CG33463 CG42307 Tdg bbg Ufsp2
Vav yellow-g SrpRalpha FBgn0086037 Glg1 CG43165 CG9953 tow l(3)L1231 Nup93-1 CG1812 Cks85A Hml Nelf-A CG31867 CG17266 Apc CG46321 Uhg1 Hr3 rux Hs6st CG42673 Bicra CCT5
AP-1gamma Taf13 CG9171 pre-mod(mdg4)-AB Fatp3 Aplip1 lute lncRNA:CR43900 Rab30 Tlk CG6479 CG9727 CR9337 CG32855 Cyt-b5 Gpo1 Ptpmeg mir-4981 Dph3 Sox14 Ercc1 ifc CG10444 Lkb1 ZnT41F
Acadvl Mhcl CG8157 rudhira FBgn0259704 RpL38 Tapdelta Rad23 frc RpS3A lbe Ets97D CG31431 CG4927 nub CG12567 SmD3 CG32243 Baldspot Rpn5 CG12155 CG2691 asRNA:CR43875 Polr1D Fmr1
CG13698 HDAC3 RpL37A wun2 snoRNA:Me18S-G1358a Usp16-45 Gfat2 CG32801 stv CG7523 CG2656 stg CG6928 EndoB Hsp68 CHKov1 siz CG2930 CG42395 nsl1 CG40191 Cipc Fkbp59 sesB CG7744
CG4049 CG4970 ast N lncRNA:CR44507 Spn CR43158 CG30345 snRNA:U1:95Ca GstT4 DnaJ-60 CG30269 YME1L CG15210 CecB CG34355 lncRNA:CR43911 CG31415 CG14990 Spn77Ba mir-317 asRNA:CR44169 CG31029 CG43348 KrT95D
MYPT-75D CG1090 ana mav Atu Dif mask CG6693 ND-15 CG5339 Mfe2 l(2)34Fc ATPsynB sncRNA:641 CG8839 MFS15 asRNA:CR44982 lncRNA:CR44675 Nadk1b CG34159 lncRNA:CR44763 Gale CG1607 Cks30A hang
La lncRNA:CR46196 CG14671 CG45087 CG12974 r-l glob1 NELF-B lncRNA:CR46083 Wsck CG32473 CG8249 CG17127 CG4238 CG8578 UQCR-Q CG43163 Coq2 Fam92 Moca-cyp l(1)G0320 cnc CG42371 CG7458 CG33155
Nop17l CG10333 Ald1 ATPsynD grnd CG43844 CG12942 CG8478 Epg5 GstO1 Fas2 l(3)72Dp CG8635 DUBAI Alg9 CG6178 Cyp1 ena CG6276 CG15715 snoRNA:Me28S-A2589c eEF1delta Rap1 bru2 LPCAT
lncRNA:CR34044 CG31446 CG15547 CG11927 Kdm5 Nhe2 lncRNA:CR43287 CG13955 CG33474 tsr slv Rnb vir-1 Unc-76 CG12535 Rnf146 aos mbc E(spl)malpha-BFM RpL30 wtrw asRNA:CR43243 larp FBgn0261014 SdhB
lncRNA:CR45297 ck CR43670 CG10321 net lncRNA:CR44938 sbm CG42238 Klp31E CG13937 Exn her CG10949 Ntf-2r rump CG15629 Hil srl CG9008 mir-995 nxf4 Jon65Ai abd-A Ugt302E1 Aasdh
CG4884 CG12104 twz east CG5639 CG30289 AMPdeam CG9360 alpha-Cat POLDIP2 Scr Tehao Sec61alpha asRNA:CR44989 Tig pre-mod(mdg4)-U rpr twr asRNA:CR45714 CG3358 wake senju Mccc1 cno mthl10
Lk6 Tbc1d15-17 RanBPM CatB mdy slim CG5455 MESR3 CG14856 Fhos CG12702 Dh44 Dip-B NiPp1 Sec61gamma CG7737 Uch Elp6 Grip71 hwt Snoo CG14795 tau Arf4 lncRNA:CR44904
GlnRS Galphas Keap1 lncRNA:CR45158 CG43062 CG43389 gw CG43293 CG7881 ema Efr srp Ttd14 asRNA:CR44021 sax Syx4 CG43693 frtz CG13086 MrgBP Hrb98DE RASSF8 CG8738 bic CG2608
Helz CG31370 Ate1 ida Or88a lncRNA:CR44759 Orp8 CG30491 Pur-alpha ND-B12 CG8197 CG42239 CG15279 Ttc7 Gpdh1 l(1)10Bb Cyp317a1 SF1 Rtca CG2818 Pits tsh Hr39 jing Ciz1
snoRNA:Me28S-A774b Sbp2 CG8950 tei mib2 CG34348 CG31955 mir-4974 CG43191 Akt noi Grip CG13392 CG10631 Stip1 Tango14 CG6023 tRNA:Leu-CAG-1-4 Rift snoRNA:Me18S-A1061 CG42287 Ugt49C1 nom CDK2AP1 Ubi-p63E
CG13551 lncRNA:CR32582 CG10737 CG12730 CG43210 IP3K1 mamo Pms2 CG32512 Rfx snoRNA:Dek-a kraken PIG-N Chi Ak6 Kpc1 CSN6 CG44014 Dci Ip6k sim Aef1 Spn42De Mocs1 lncRNA:CR32027
CG7227 Cad87A P58IPK Rab19 Herp Bub1 Mcr asRNA:CR44367 CG10550 Blos2 Patronin Lmpt asRNA:CR45874 Alg-2 lncRNA:CR43762 cad Hf jagn CG5174 wus RpS23 Nufip dmrt93B Rcd5 sog
lncRNA:CR45183 lncRNA:CR44994 Rab26 Best1 krimp CG13631 Kank CG11596 Inos en shd Sam-S raw drn lqf eEF1alpha1 Drat tRNA:Cys-GCA-2-1 Ubqn t-cup Uba4 lncRNA:CR45354 SdhC Csk CG7381
PolQ asRNA:CR44390 Amph Kat60 CG14931 CG8654 lncRNA:CR44556 CG43074 lncRNA:CR44150 lncRNA:CR44068 lncRNA:CR44458 ssp2 Flo2 Tbcd lncRNA:CR43644 solo CG5098 Lamp1 Ctr1B gammaTub23C asf1 Creld CG30394 Pino Rpn10
GstD5 CG7248 CG34125 acs yrt asRNA:CR45131 eIF3l CG9547 mirr CG13784 Snm1 par-1 snRNP-U1-C snoRNA:Me28S-A1322 kra Gnmt skd Slip1 Miox CG13895 CG43245 Sf3b6 Swim lncRNA:CR44762 CG10747
tRNA:Leu-CAG-1-1 robl CG6966 alpha-Est10 Sgt opa Nedd4 CG33927 sut1 CG7120 alpha-Man-Ia Cadps CG32344 Tango2 CG32440 lncRNA:CR44185 neur asRNA:CR45925 lncRNA:CR44720 lncRNA:CR43130 conv CG14079 Pop4 Lamtor2 SppL
Sting asRNA:CR44996 CG11617 CG3104 Cyp6d4 lncRNA:CR45595 ref(2)P Mf CG4957 snoRNA:Or-CD11b l(2)k09848 DNAlig1 CG15209 Clc snoRNA:Psi28S-3308 tRNA:Val-CAC-2-2 spz6 CG15093 CG31454 Cyp9f3 pdm3 Efa6 CG7328 CG32425 Nup44A
Ppt2 lncRNA:CR45352 p38a vib Mpcp2 CG45428 CG9921 Skel Mnat9 CG42340 SsRbeta Fancd2 lncRNA:CR45331 az2 CG10864 ATP8A CG5043 Acox3 Imp CG7945 Dhpr egl Myo61F apolpp ATPsynbeta
CG13123 CG34236 Alh lncRNA:CR44632 CG3819 CG9877 FMRFaR Vago FRG1 PpV mir-303 Sfxn1-3 unc GILT3 Lrp4 QIL1 Cirl Ccm3 mthl4 CG10053 CG6329 lncRNA:CR44526 betaTub97EF lncRNA:CR45127 brwl
Hsc70-3 shi NK7.1 CG11655 CG5815 lncRNA:CR42657 zpg tRNA:Tyr-GTA-1-5 CG17652 mib1 tRNA:Ser-TGA-1-1 vas Tis11 Unr ND-B14.5B Sqor shn CG33170 CG6569 CG12320 Echs1 CG43319 CG9175 asRNA:CR42547 AnxB11
asRNA:CR45999 p53 CG31612 Actn3 spri Hsp60A GstE8 Tnpo snoRNA:SC35-b Tsp66E CG31635 lilli loco Mkp Men-b PXo CG8314 Kdm2 Mec2 CG13810 cold CG31751 Aldh dmrt99B snoRNA:Me28S-C3227b
CG14411 CG10600 mRpL42 ey Rtel1 CG13630 D1 CG7692 Mef2 Ent1 GramD1B Debcl IFT52 CG10581 Hip14 pths vig CG13293 eIF5B Klp10A PEK BtbVII dally Dhc64C Cdk12
Bsg lncRNA:CR45997 Trp1 CG12237 bol lncRNA:CR45363 asRNA:CR44897 Cerk CG30283 CG30096 mir-279 Akap200 Nox CG17681 CG7849 spg CG14629 GstO3 step RtGEF alphaSnap CG31141 Invadolysin Prip sktl
pinta CSN5 Prps RpS15 fiz CG8642 inc Ank regucalcin Sec3 klu CG13893 mir-982 Stlk Eglp4 Kap3 CG6051 stmA CG16995 grp glec lncRNA:CR45187 CG33523 Cul1 Snx27
asRNA:CR44095 CG1544 CG5958 CG6254 Irc CG10337 CG30020 CG13430 Wnt5 RpL23 CG13907 Rgl fru CG13538 Dyrk2 Yeti rogdi puml BRWD3 CG6565 CG6040 CG3808 Cap-G Idgf3 CG15141
CG11076 lncRNA:CR45018 LRP1 CG42493 Tsp96F CG7739 klar DCTN1-p150 QC CG7029 asRNA:CR46082 Zcchc7 CG33460 Rab23 CG31510 Sps2 Pvr CG6891 SelG CG14518 tRNA:Ile-AAT-1-7 RhoU wap snoRNA:Psi18S-841b mRpL32
asRNA:CR45257 kud CG1910 CG33672 tna Stat92E CG5742 AcCoAS p38b MCPH1 Polr1E arr spidey RhoL 5PtaseI Clbn Gcn2 Cpr11B tRNA:Arg-ACG-1-4 jef PolI CG11883 p24-1 CG4360 blow
Ibf1 Naa35 ome Vha100-2 hth Lsm10 gce timeout eIF2alpha l(2)03659 Mis12 CG9586 Cka PDCD-5 tinc lncRNA:CR45355 Eo akirin lncRNA:CR44463 ETHR Prp5 Ube4B nero ctp bin3
PK1-R CG1971 plx CG31538 Nnf1b CG31279 CG15820 asRNA:CR45134 Dmtn CG17364 lncRNA:CR42868 Ntan1 lncRNA:CR44146 asRNA:CR44031 Sem1 Ppa CG9338 chic CG33521 sn Prx4 asRNA:CR44321 CG16736 CG13603 cag
CG31495 dre4 Alp12 CG15739 ICA69 P5CDh1 Sse CG5707 Wdr92 wrm2 HDAC4 oys Acsx1R ps Pal1 CG2059 rod CG12698 Sr-CIII CG13326 eas CG42663 Spn42Da apt CG33635
CG7582 Nepl8 CG31998 asRNA:CR44093 Yip1d1 CG31778 robls54B lncRNA:CR43234 CG11722 wun lncRNA:CR43496 dve LysX pigs NetB Ada3 CG1344 LRR Hnf4 MtnE Smyd4-4 v trh snoRNA:Me28S-A3407a Rac2
alc Sur-8 CG9849 Ugt35E2 asRNA:CR43889 Gpat4 CG14642 CG5902 CG13585 homer RpS3 Pfrx Nna1 Dtwd2 asRNA:CR43465 CG5056 Fib nrv2 Acsx2 EMC2B mir-4942 Nep4 CG4313 DCP1 CG31999
Nf-YA AdipoR CG43346 snoRNA:Or-CD11a Fer3 Kyat Git CG15673 snama lncRNA:CR44667 CG31710 PIG-Wb Prosap CG31688 CG2211 lncRNA:CR44985 l(1)G0469 tRNA:Gln-CTG-3-1 emp Diap2 CG9426 tRNA:Glu-TTC-1-3 lncRNA:CR45540 Sr-CI nxf2
Dyro MESR4 Sap47 unc-5 CG17124 Ubc2 CG3626 CG6724 CG6465 E5 CG11583 RpL32 CG17162 kz GILT1 CG3961 Cdk4 CG34015 arg CG8833 Scm CG13096 Mtp CG12112 Secp43
EloC CG33679 CG5853 muskelin mago Su(var)2-10 Vamp7 CG1265 swi2 Sf3a1 CG6726 asl tRNA:Leu-CAG-1-2 alpha-Est8 Sdb Nup214 Tsp3A Wdr62 Shrm B4 hfp CG3702 asRNA:CR44992 asRNA:CR43891 nej
Vha13 E(spl)mbeta-HLH CR45315 shf lncRNA:CR45232 CG43736 CG10343 Tsp42Ed COX7B CNBP CG12316 cuff Cont Vml Dad FBgn0044510 TTLL4A CG42402 asRNA:CR43426 CG8861 lncRNA:CR45168 Atxn7 ZnT86D FBgn0285962 nudE
shop CG8870 Nup58 Hacd2 CG8892 lncRNA:CR45514 CG7332 IntS1 CG8100 CG10147 lark snoRNA:Me18S-A425 FBgn0260441 l(2)k09022 CG31689 AQP ppk17 tws REPTOR-BP lncRNA:CR43985 Mdh2 mRpS18A Agpat1 Hmgcr lncRNA:CR45404
for Ptpmeg2 red CG31075 Drsl6 RpS15Ab milt anne CG31974 mab-21 dup Synj tRNA:Ser-TGA-2-1 CG3609 CAH2 Mrtf Mob2 lncRNA:CR44490 mRpL40 CG3335 RpL3 lncRNA:CR31044 lncRNA:CR45118 lncRNA:CR45531 lncRNA:CR45906
px spz RhoGAP18B COX8 Gnf1 chrb BicD Cad96Ca tRNA:Ile-AAT-1-3 MCTS1 CG5708 Sik3 CG10734 FBgn0037726 achi Ir31a asRNA:CR45549 CG6707 jigr1 Prestin Ufd1 CG43737 SrpRbeta unc-4 sli
CG13693 lncRNA:CR44299 lncRNA:CR43830 retm tRNA:Met-CAT-1-2 CG9588 CG9945 bam CG9981 Sxl CG1440 Eip75B CG34459 ATP6AP2 Ufc1 CG9626 CG2127 Csp MCU tRNA:Leu-CAA-1-1 Socs36E CG10947 Lectin-galC1 twit pasi1
daed wal asRNA:CR44976 spin rin Rrp1 CG13843 Nthl1 Cdep CG13018 wnd Hmg-2 mam CR45716 asRNA:CR43609 Taf12 l(2)k09913 lncRNA:CR42549 Raf CG6409 Eaf CG13559 CG34132 Schip1 CR43727
pnut CG34353 Tbca fy lncRNA:CR44151 CG43345 eIF3b sm CHKov2 mRpS16 RecQ5 ttk CG9737 Nup153 CG31715 Actbeta fray CG32708 CG30105 CG13085 CG4596 edl bdwf lncRNA:CR44127 mRpL17
Fbp1 CG4627 Asx Mkp3 Tina-1 CG7202 Psa Sar1 CG11964 Sry-delta mir-9384 Alg1 CG11892 asRNA:CR45895 Bet3 lncRNA:CR45215 Hcf Lrr47 imd P5cr-2 lok CG14186 Ance CG5877 CG5535
CG5180 NimC4 D19B Nmda1 PTP-ER CG9641 Galt kat80 mRpL33 Lip4 yem CG1640 alpha-Est7 CG45060 CG14502 CG7168 CG8051 CG33093 FBgn0035707 ND-MLRQ CG34299 Rh3 CG11342 shg CG34437
ClpX udd lncRNA:CR45217 dl ASPP CG2993 gudu crol insb Camp Apt1 Ilp8 TTLL5 cv-2 Mondo Polr3F CG4199 Cmpk csul Su(var)2-HP2 l(2)gl CG15255 CG15186 mir-954 emb
Polr1B Met asRNA:CR44703 lncRNA:CR44977 Snap24 sncRNA:204 CG9302 CR44003 Pc PlexA FBgn0264296 blw Regnase-1 LanB2 RasGAP1 Pgant9 caz ftz-f1 Su(dx) CG32161 Sk1 yellow-h CG34386 Jheh2 CG7194
Tango5 TMEM216 Arfrp1 CG10338 CG9743 CG3829 CG1092 CG13102 CG31957 lncRNA:CR44805 CG14450 Spf45 ClC-c lncRNA:CR46257 Sirt1 Src64B CG5885 CG10098 CG16700 Indy BNIP3 CG43072 l(3)73Ah CG32982 numb
L2HGDH pdgy Fur2 eyg CG6195 galla-2 CG6550 Toll-7 fz2 CG7255 cbt Ugt35D1 CG17568 Dab aPKC Poxm kst Pvf1 Dys ana3 krz snoRNA:Me28S-G2173 CG4377 BoYb Tmep
l(1)G0196 Rab2 CG42536 CG13048 raskol Galphai Rsf1 Cnx99A Tsp42Ef LpR2 CG15912 CG3038 tRNA:Ile-AAT-1-6 Prosalpha5 CG9920 Cortactin CG4882 l(3)07882 FBgn0086036 nrv1 GstE3 shep CG30389 Ugalt Wwox
CG6470 nmdyn-D7 l(3)05822 Adgf-A CG7394 Uxs CG7460 Ythdf Brca2 asRNA:CR46262 Prosalpha4 CG1941 Myb Hers CG8818 CG34133 CG1622 CG5290 Tsp86D asRNA:CR43466 Pcf11 lncRNA:CR43995 sals CG13531 bys
FBgn0021818 yin CG33226 Cpr73D Nepl12 lncRNA:CR46336 cyc Bet1 Tes stil CG8500 FBgn0004364 lncRNA:CR43650 CG31219 CG8079 tRNA:Pro-AGG-1-3 Galk upd2 CG30156 CG8272 CG5835 CG31436 Eglp1 FBgn0264816 PGRP-LB
Cul5 CG3294 CG44006 lncRNA:CR45677 CG14408 CG12986 CG6766 lncRNA:Irar Adk2 CG6983 CG11686 Chc TM9SF4 MAN1 CG5676 cib moody Usf snoRNA:229 PolE1 CG13912 Drep2 insc CG8003 Pepck1
Tnks Rtf1 sqh lncRNA:CR43857 CG5149 lncRNA:CR43431 Zip88E CG16713 CG4998 CG6650 CG34126 CG31441 CG15514 CG5721 Cftr CG13599 CG6664 mio CG9555 Asator CG13692 Axs CG3587 Nrt NAT1
nkd gdl Haspin Vmat CG6006 Lar CG6418 CG17751 RpL21 disco-r aay CG7536 Bhmt vri CG34001 vimar lncRNA:CR44714 Ssrp Dp1 Myc CG13901 Clamp CG5087 Nhe3 Vsx2
rho Sodh2 fok CG41378 CG14294 CG2841 Tm1 Chpf Mocs2A E(Pc) RpS8 Bem46 CG8671 CheA56a RpL23A Rip11 Bulli CG8180 ND-B18 cwo msn mge CG32391 Ppat-Dpck lncRNA:CR46243
CG33228 SmydA-8 rdgB Npc2b lncRNA:CR45564 l(2)dtl lncRNA:CR43704 CG32115 Naxd side-II CG9399 Cyp12e1 CG14232 Fmo-2 Ptp61F trsn CG15025 tRNA:Val-AAC-2-2 SCCRO Mov10 bowl Scp1 BEAF-32 CG12402 tRNA:Ile-AAT-1-8

Factor: dsx (doublesex)
